GO term: conversion of seryl-tRNAsec to selenocys-tRNAsec
Species: Bos taurus
Database: Gene Ontology annotations
Description: The modification process that results in the conversion of serine, carried by a specialized tRNA(ser) (which can read a UGA anticodon), to selenocysteine.
Identifier: GO:0001717
Parent terms: is a charged-tRNA amino acid modification
Aspect: biological process
Evidence codes: IEA electronic annotation

Genes annotated directly (1):
- SEPSECS (Sep (O-phosphoserine) tRNA:Sec (selenocysteine) tRNA synthase): involved in, IEA
